# velocardiofacial syndrome

Organism: Homo sapiens
Source: Rat Genome Database disease ontology annotations
Evidence codes: IAGP association of genotype and phenotype; IGI genetic interaction; ISS sequence or structural similarity

A chromosomal deletion disease that has material basis in da 1.5- to 3.0-Mb hemizygous deletion of chromosome 22q11.2 and that is characterized by variable developmental problems and schizoid features. Haploinsufficiency of the TBX1 gene in particular is responsible for most of the physical malformations.

Genes annotated directly (2):
- COMT (catechol-O-methyltransferase): IAGP from ClinVar PMID:25741868
- TBX1 (T-box transcription factor 1): IAGP from ClinVar; IAGP from OMIM; IAGP from ClinVar PMID:17576681; 3 more

Genes annotated directly: ISS from MouseDO (6):
TRAPPC10, CRKL, CHRD, PRICKLE1, MAPK1, EDNRA

Identifier: DOID:12583
Synonyms: CHROMOSOME 22q11.2 DELETION SYNDROME; conotruncal anomaly face syndrome/velocardiofacial syndrome; deletion 22q11.2 syndrome; Shprintzen syndrome; Shprintzen VCF syndrome; VCFS
Parent terms: is a 22q11 Deletion Syndrome
